Mitochondrial Phosphate Carrier Deficiency
Homo sapiens, Rat Genome Database disease ontology annotations

Identifier: DOID:9006387
Synonyms: CARDIOMYOPATHY-HYPOTONIA-LACTIC ACIDOSIS SYNDROME; MPCD; neonatal hypertrophic cardiomyopathy, respiratory insufficiency, hypotonia, and lactic acidosis; SLC25A3-RELATED CONDITION
Parent terms: is a mitochondrial metabolism disease
Evidence codes: EXP inferred from experiment; IAGP association of genotype and phenotype

Genes annotated directly (1):
- SLC25A3 (solute carrier family 25 member 3): EXP from CTD; IAGP from ClinVar; IAGP from OMIM; 5 more
